telomerase catalytic core complex
Dictyostelium discoideum, Gene Ontology annotations

The minimal catalytic core of telomerase is a ribonucleoprotein complex composed of a catalytic reverse transcriptase subunit and an RNA subunit that provides the template for telomeric DNA addition.

Identifier: GO:0000333
Parent terms: is a telomerase holoenzyme complex; is a transferase complex, transferring phosphorus-containing groups
Aspect: cellular component
Evidence codes: IBA biological aspect of ancestor

Genes annotated directly (1):
- DDB_G0293918 (hypothetical protein): part of, IBA
